Organism: Mus musculus
Source: singleCellBase
Tissue: Blood

Markers, PMID 32406817 (3):
Ifit3, Ifit1, Isg15

Cell type: Inflammatory cells, Blood
Subtypes: Inflamed cells
Papers: Single-cell transcriptome reveals the novel role of T-bet in suppressing the immature NK gene signature
